Compounds and their targets, DGIdb
Organism: Homo sapiens

SB328437: CCR3 (inhibitor; GuideToPharmacology)
RO320-2947/001: CCR3 (inhibitor; GuideToPharmacology)
RO330-0802/001: CCR3 (inhibitor; GuideToPharmacology)
[3H]BANYU (I): CCR3 (inhibitor; GuideToPharmacology)
GW766994: CCR3 (inhibitor; GuideToPharmacology)
RO116-9132/238: CCR3 (inhibitor; GuideToPharmacology)
[125I]CCL11 (HUMAN): CCR3 (inhibitor; GuideToPharmacology)
RO116-4875/608: CCR3 (inhibitor; GuideToPharmacology)
UCB35625: CCR3 (inhibitor; GuideToPharmacology); CCR1 (inhibitor; GuideToPharmacology)
CCL18: CCR3 (inhibitor; GuideToPharmacology); CCR1 (inhibitor; GuideToPharmacology)
CXCL9: CCR3 (inhibitor; GuideToPharmacology); CXCR3 (agonist; GuideToPharmacology)
YM-355179: CCR3 (inhibitor; GuideToPharmacology, TTD)
GSK-2239633: CCR4 (TTD)
[125I]CCL27 (HUMAN): CCR4 (agonist; GuideToPharmacology)
VMIP-III: CCR4 (agonist; GuideToPharmacology)
[125I]CCL17 (HUMAN): CCR4 (agonist; GuideToPharmacology)
CCL17: CCR4 (agonist; GuideToPharmacology)
CCL22: CCR4 (agonist; GuideToPharmacology)
MOGAMULIZUMAB: CCR4 (antibody, modulator; ChEMBL, GuideToPharmacology, MyCancerGenome, TTD)
AZD2098: CCR4 (inhibitor; GuideToPharmacology)
ZELNECIRNON: CCR4 (inhibitor; GuideToPharmacology)
COMPOUND 31 [PMID: 31259550]: CCR4 (inhibitor; GuideToPharmacology)
COMPOUND 8IC [PMID: 19081254]: CCR4 (inhibitor; GuideToPharmacology)
GSK2239633A: CCR4 (inhibitor; GuideToPharmacology); CCR5 (inhibitor; GuideToPharmacology)
FLX475: CCR4 (inhibitor; GuideToPharmacology, TTD)
AZD1678: CCR4 (inhibitor; GuideToPharmacology, TTD)
INCB15050: CCR5 (TTD)
SB-728-T: CCR5 (TTD)
VCH-286: CCR5 (TTD)
GSK-706769: CCR5 (TTD)
ANTI-HIV-1 LENTIVIRAL VECTOR-EXPRESSING SH5/C46 CAL-1: CCR5 (TTD)
CCR5 MAB: CCR5 (TTD)
CENICRIVIROC MESYLATE: CCR5 (TdgClinicalTrial)
R5-HIV-1 GP120: CCR5 (agonist; GuideToPharmacology)
[125I]CCL4 (HUMAN): CCR5 (agonist; GuideToPharmacology)
BP-CCL3: CCR5 (agonist; GuideToPharmacology); CCR1 (agonist; GuideToPharmacology)
[125I]CCL3 (HUMAN): CCR5 (agonist; GuideToPharmacology); CCR1 (agonist; GuideToPharmacology)
CCL14: CCR5 (agonist; GuideToPharmacology); CCR1 (agonist; GuideToPharmacology)
FLU-CCL3: CCR5 (agonist; GuideToPharmacology); CCR1 (agonist; GuideToPharmacology)
[125I]CCL8 (HUMAN): CCR5 (agonist; GuideToPharmacology); CCR1 (agonist; GuideToPharmacology)
